GO term: tRNA 5-taurinomethyluridine synthase activity
Species: Caenorhabditis elegans
Database: Gene Ontology annotations
Description: Catalysis of the reaction: 5,10-methylenetetrahydrofolate + taurine + GTP + H2O + uridine34 in tRNA + A = 7,8-dihydrofolate + GDP + phosphate + 5-taurinomethyluridine34 in tRNA + H+ + AH2.
Identifier: GO:0160236
Parent terms: is a transferase activity; is a catalytic activity, acting on a tRNA
Aspect: molecular function
Evidence codes: IBA biological aspect of ancestor

Genes annotated directly (1):
- mtcu-2 (Protein MTO1 homolog, mitochondrial): contributes to, IBA
